Organism: Homo sapiens
Source: miEAA, MirGeneDB node family precursor

microRNAs (3):
hsa-mir-186, hsa-mir-590, hsa-mir-873

microRNA set: Mammalia
